Organism: Homo sapiens
Source: Harmonizome
Gene-disease associations curated from genetic association studies

## myeloproliferative disorders; thrombophilia; venous thrombosis
disease cluster belonging to disease group unknown (Genetic Association Database)
Genes: JAK2

## eye infections, fungal; fungal eye infections; histoplasmosis; neovascularization, pathologic
disease cluster belonging to disease group vision (Genetic Association Database)
Genes: HLA-A, HLA-B, HLA-DQA1, HLA-DRB1

## hematologic neoplasms; recurrence
disease cluster belonging to disease group cancer (Genetic Association Database)
Genes: HLA-C, NLRP2, NLRP3

## prostate specific antigen
disease cluster belonging to disease group normalvariation (Genetic Association Database)
Genes: AR, KLK3

## limb deficiency
disease cluster belonging to disease group other (Genetic Association Database)
Genes: TSPAN7

## anemia; malaria; parasitemia
disease cluster belonging to disease group infection (Genetic Association Database)
Genes: HBB, HP

## decreased lung cancer risk
disease cluster belonging to disease group cancer (Genetic Association Database)
Genes: NQO1

## dermatitis, atopic; pruritus; recurrence
disease cluster belonging to disease group immune (Genetic Association Database)
Genes: PDYN

## carcinoma, squamous cell; fibrosis; mouth neoplasms
disease cluster belonging to disease group cancer (Genetic Association Database)
Genes: MDM2

## breast neoplasms; genetic diseases, inborn; lymphatic metastasis; mammary neoplasms; neoplasm invasiveness
disease cluster belonging to disease group cancer (Genetic Association Database)
Genes: TP53

## familial amyloidotic polyneuropathy.
disease cluster belonging to disease group neurological (Genetic Association Database)
Genes: TTR

## i/d ace gene polymorphism and abo blood group system
disease cluster belonging to disease group other (Genetic Association Database)
Genes: ACE

## pulmonary disease
disease cluster belonging to disease group immune (Genetic Association Database)
Genes: CFTR

## neonatal infection
disease cluster belonging to disease group infection (Genetic Association Database)
Genes: IL6

## mitochondrial myopathy
A myopathy that is characterized by mitochondrial dysfunction. (Human Disease Ontology, DOID_699)
Genes: TK2

## plasma concentrations of fluoxetine and paroxetine
disease cluster belonging to disease group other (Genetic Association Database)
Genes: CYP2D6

## genetic diseases, x-linked; rett syndrome
disease cluster belonging to disease group developmental (Genetic Association Database)
Genes: MECP2

## community-acquired infections; pneumonia; sepsis
disease cluster belonging to disease group infection (Genetic Association Database)
Genes: MIF

## diabetes mellitus type ii; diabetes mellitus, insulin-dependent; diabetes mellitus, type 1; diabetes mellitus, type 2; diabetic retinopathy; genetic predisposition to disease
disease cluster belonging to disease group unknown (Genetic Association Database)
Genes: APOE, MTHFR

## high frequency of factor v leiden mutation.
disease cluster belonging to disease group other (Genetic Association Database)
Genes: F5

## albuminuria; coronary artery disease; diabetes mellitus, insulin-dependent; diabetes mellitus, type 1
disease cluster belonging to disease group unknown (Genetic Association Database)
Genes: HP

## angina pectoris; coronary disease; coronary heart disease; myocardial infarction
disease cluster belonging to disease group cardiovascular (Genetic Association Database)
Genes: APOE, VEGFA

## high plasma concentrations of high density lipoprotein ch
disease cluster belonging to disease group other (Genetic Association Database)
Genes: LIPC

## blood loss, surgical
Genes: F5

## coronary artery disease; hypertension; myocardial infarction; stroke
disease cluster belonging to disease group cardiovascular (Genetic Association Database)
Genes: ADD1, CDKN2A, CDKN2B

## cholangitis, sclerosing; fatty liver; hepatitis b, chronic; hepatitis c, chronic; hepatitis, autoimmune; hepatitis, chronic; liver cirrhosis, alcoholic; liver cirrhosis, biliary
disease cluster belonging to disease group unknown (Genetic Association Database)
Genes: CTLA4

## gaucher disease; legg-perthes disease; thrombophilia
disease cluster belonging to disease group unknown (Genetic Association Database)
Genes: COL2A1, F2, F5, MTHFR

## non-papillary renal cell carcinomas
disease cluster belonging to disease group cancer (Genetic Association Database)
Genes: VHL

## autoimmune diseases; calcinosis; pancreatitis, chronic
disease cluster belonging to disease group immune (Genetic Association Database)
Genes: CTLA4, TNF

## adiposity and insulin action
disease cluster belonging to disease group metabolic (Genetic Association Database)
Genes: PPARG


Collection: GAD Gene-Disease Associations
